# T04H1.2

Organism: Caenorhabditis elegans
Source: WormEnrichr library PPI Hubs BioGRID 2018
Set type: interaction partners of the named gene

Genes (88):
- ZK1240.9 (RING-type domain-containing protein)
- dsh-1 (DiSHevelled related)
- ifbp-1 (Interferon regulatory factor 2-binding protein 1 & 2 zinc finger domain-containing protein;Interferon regulatory factor 2-binding protein 1/2-like C3HC4 zinc finger domain-containing protein)
- rotr-1 (Nbl1_Borealin_N domain-containing protein)
- ess-2 (Splicing factor ESS-2)
- ztf-17 (Zinc finger transcription factor family protein 17)
- F52C6.2 (Ubiquitin-like domain-containing protein)
- unc-101 (AP-1 complex subunit mu-1-I;MHD domain-containing protein)
- Y39B6A.1 (Histidine-rich glycoprotein-like)
- C13F10.7 (CCHC-type domain-containing protein)
- Y43H11AL.1 (ING domain-containing protein;PHD-type domain-containing protein)
- agns-1 (BTB domain-containing protein)
- mtcl-1 (Girdin)
- nhr-111 (Nuclear hormone receptor family member nhr-111)
- ZK1067.3 (uncharacterized protein)
- F10E9.3 (uncharacterized protein)
- F23H12.5 (Flocculation protein FLO11)
- figl-1 (AAA domain-containing protein;Fidgetin-like protein 1;Spastin/Vps4 C-terminal domain-containing protein)
- rpl-23 (Large ribosomal subunit protein uL14)
- rbmx-2 (RRM domain-containing protein)
- rei-1 (Guanine nucleotide exchange factor rei-1)
- ztf-8 (C2H2-type domain-containing protein)
- atf-2 (Transcription factor atf-2)
- C16B8.3 (Annexin A7)
- dyb-1 (Dystrobrevin-1)
- acl-4 (Phospholipid/glycerol acyltransferase domain-containing protein)
- eif-2Balpha (Translation initiation factor eIF2B subunit alpha)
- C12D8.9 (DUF3501 family protein)
- F53G12.4 (LisH domain-containing protein)
- F46G10.1 (BTB domain-containing protein)
- vha-1 (V-type proton ATPase 16 kDa proteolipid subunit c 1)
- lntl-1 (LIN-24 (Twenty-four) Like)
- C06E7.4 (SH2 domain-containing protein)
- cebp-1 (CCAAT/enhancer-binding protein homolog 1)
- mrpl-4 (Large ribosomal subunit protein uL4m)
- tam-1 (RING-type domain-containing protein)
- mig-5 (Segment polarity protein dishevelled homolog mig-5)
- W04A8.6 (ANK_REP_REGION domain-containing protein)
- tra-4 (Zinc finger protein tra-4)
- ZC239.15 (BTB domain-containing protein)
- sftb-2 (PSP proline-rich domain-containing protein)
- nab-1 (Neurabin-1)
- ZK1053.3 (LisH domain-containing protein)
- ZC15.3 (CCHC-type domain-containing protein)
- cpr-9 (Peptidase C1A papain C-terminal domain-containing protein)
- grl-7 (Ground-like domain-containing protein)
- spk-1 (Serine/threonine-protein kinase spk-1)
- sqst-2 (ZZ-type domain-containing protein)
- F54D10.7 (Ubiquitin-like domain-containing protein)
- ncl-1 (B box-type domain-containing protein;B-box type zinc finger protein ncl-1;RING-type E3 ubiquitin transferase)
- brc-2 (DNA repair protein brc-2)
- rabi-1 (GDP/GTP exchange factor Sec2 N-terminal domain-containing protein)
- gei-14 (GEX Interacting protein)
- ogr-2 (SPK domain-containing protein)
- secs-1 (O-phosphoseryl-tRNA(Sec) selenium transferase)
- let-858 (Pre-mRNA-splicing factor CWC22 homolog)
- magu-4 (PDZ domain-containing protein)
- gldi-4 (ZZ-type domain-containing protein)
- szy-5 (C2H2-type domain-containing protein)
- F57C9.4 (C2H2-type domain-containing protein)
- F08F8.10 (Nuclear transcription factor Y subunit)
- lst-1 (Lateral signaling target 1 protein)
- slfl-5 (Tr-type G domain-containing protein)
- eef-1A.1 (Elongation factor 1-alpha)
- sor-1 (Sop-2-related protein 1)
- inso-1 (BTB domain-containing protein)
- C47E8.4 (Protein FAM50 homolog)
- K01A2.10 (CCDC92 domain-containing protein;CCDC92/74 N-terminal domain-containing protein)
- C06A6.2 (MADF domain-containing protein;WH2 domain-containing protein)
- Y38E10A.14 (SMN domain-containing protein)
- prcc-1 (Proline-rich protein PRCC)
- atf-6 (Transcription factor atf-6 homolog)
- gtf-2H2C (General transcription factor IIH subunit 2)
- Y46G5A.20 (Nuclear receptor domain-containing protein)
- mig-15 (Serine/threonine-protein kinase mig-15)
- F14F9.4 (IBR domain-containing protein)
- dsh-2 (DiSHevelled related)
- rnf-1 (RING-type domain-containing protein)
- nhr-114 (Nuclear hormone receptor 114)
- vab-23 (C4H2-type domain-containing protein)
- ndub-10 (NADH dehydrogenase)
- rpl-3 (Large ribosomal subunit protein uL3)
- asp-3 (Aspartic protease 3)
- fat-2 (Delta(12) fatty acid desaturase fat-2;Fatty acid desaturase)
- T11B7.1 (Centrosomal protein of 162 kDa)
- abu-13 (Activated in Blocked Unfolded protein response)
- F23H11.5 (Deltamethrin resistance protein prag01 domain-containing protein)
- unc-15 (Paramyosin)
